Organism: Mus musculus
Source: Gene Ontology annotations
Aspect: molecular function
Evidence codes: IEA electronic annotation; ISO sequence orthology

Genes annotated directly (1):
- Apex1 (apurinic/apyrimidinic endonuclease 1): enables, IEA; ISO

Further genes annotated to more specific terms (5):
- Trex2 (three prime repair exonuclease 2)
- Trex1 (three prime repair exonuclease 1)
- Apex2 (apurinic/apyrimidinic endonuclease 2)
- Rad9a (RAD9 checkpoint clamp component A)
- Exo1 (exonuclease 1)

GO term: double-stranded DNA exodeoxyribonuclease activity
Catalysis of the sequential cleavage of mononucleotides from a free 5' or 3' terminus of a double-stranded DNA molecule.
Identifier: GO:0008309
Parent terms: is a DNA exonuclease activity, producing 5'-phosphomonoesters
Child terms with annotated genes: double-stranded DNA 3'-5' DNA exonuclease activity (5); double-stranded DNA 5'-3' DNA exonuclease activity (1)
